Organism: Homo sapiens
Source: GenCC gene-disease validity submissions

Genes (2):
- RREB1 (ras responsive element binding protein 1): moderate (autosomal dominant, PanelApp Australia) PMID:32938917 PMID:38332451
- MAP4K4 (mitogen-activated protein kinase kinase kinase kinase 4): strong (autosomal dominant, PanelApp Australia) PMID:37126546

Shown not to apply (2):
- KAT6B (lysine acetyltransferase 6B): disputed evidence (autosomal dominant, ClinGen) PMID:21804188
- NSUN2 (NOP2/Sun RNA methyltransferase 2): disputed evidence (autosomal recessive, ClinGen) PMID:22144916 PMID:22577224

Disease: RASopathy
Identifier: MONDO:0021060
